Relations of Homo sapiens OR13C4 in curated interaction databases, through Pathway Commons

OR13C4 interacts with UFL1 (BioGRID) [PMID 32807901].